negative regulation of platelet-derived growth factor receptor signaling pathway
Rattus norvegicus, Gene Ontology annotations

Any process that stops, prevents, or reduces the frequency, rate or extent of the platelet-derived growth factor receptor signaling pathway.

Identifier: GO:0010642
Synonyms: negative regulation of platelet-derived growth factor receptor signalling pathway
Parent terms: is a negative regulation of signal transduction; is a regulation of platelet-derived growth factor receptor signaling pathway
Regulates: negatively regulates platelet-derived growth factor receptor signaling pathway
Child terms with annotated genes: negative regulation of platelet-derived growth factor receptor-alpha signaling pathway (2); negative regulation of platelet-derived growth factor receptor-beta signaling pathway (4)
Aspect: biological process
Evidence codes: IEA electronic annotation; IMP mutant phenotype; ISO sequence orthology; ISS sequence or structural similarity

Genes annotated directly (6):
- Apod (apolipoprotein D): involved in, ISS; ISO
- Inppl1 (inositol polyphosphate phosphatase-like 1): involved in, IMP PMID:12933696
- Nherf1 (NHERF family PDZ scaffold protein 1): involved in, ISS; ISO
- Ptgir (prostaglandin I2 receptor): involved in, IEA; ISO
- Ptprj (protein tyrosine phosphatase, receptor type, J): involved in, IEA; ISO
- Snca (synuclein alpha): involved in, IEA; ISO

Genes annotated directly: involved in, ISO (4):
Adipoq, Apoe, Hgs, Ndrg4

Further genes annotated to more specific terms (5):
Glrx, Lrp1, Myocd, Phf14, Ptpn2
